# MP_ABNORMAL_MISMATCH_REPAIR

Organism: Mus musculus
Source: MSigDB 2026.2.Mm, Mammalian Phenotype Ontology

any functional anomaly in the system that promotes genomic fidelity by repairing base-base mismatches, insertion-deletion loops and heterologies generated during DNA replication and recombination

Members (5):
- Exo1 (exonuclease 1)
- Msh2 (mutS homolog 2)
- Msh3 (mutS homolog 3)
- Pms2 (PMS1 homolog2, mismatch repair system component)
- Tdg (thymine DNA glycosylase)

Exact source: MP:0009797
